Organism: Homo sapiens
Source: Enrichr library Rare Diseases GeneRIF ARCHS4 Predictions
Set type: genes associated with a disease
Resource: https://www.ncbi.nlm.nih.gov/gene/about-generif

Genes (200):
GJB3 CTNND1 GJB5 SACK1C EPN3 IL20RB LYPD3 ASPRV1 A2ML1 GPR15LG TRIM29 ELOVL1 ALS2CL TP63 S100A14 FAM25A MST1R LCE1E EHF CAPN1 SPRR1A DUOXA1 SERPINB13 PSAPL1 DEFB4A
NECTIN1 CSTA PKP3 CDSN ALOXE3 LCE2C PROM2 ANXA8 SDCBP2 KLF5 PLA2G4E KRT2 CTC-518B2.8 CDH1 RAB25 PLA2G4F LAD1 DSG3 KRT6C ADAM15 LY6D CERS3 TMEM54 SERPINB12 LSR
ALOX12B MYO5B SERPINB4 MYH14 TGM1 KRT77 KRT5 TMEM86A KCNK7 TNS4 ZDHHC5 BPIFC SFN CLTB SLC10A6 PERP ADGRF4 SERPINA12 FGFBP1 CNFN SPRR2G LGALS7B KPLCE ESRP2 ABCA12
POF1B CALML3 SPINK5 PNLIPRP3 KRT14 DSG1 GRHL3 KRT6A CANT1 FOXN1 CBLC LCE2D ALDH3B2 KRT6B DMKN KLK13 CASP14 IL36G FERMT1 CDH3 NDRG1 CNOT12 SERPINB5 PPP1R13L GJB4
TACSTD2 CLCA2 GJB6 LORICRIN DSP PPL LCE1B PGLYRP4 TMBIM1 LCE2A MALL CRYBG2 RNF39 TMPRSS13 C1orf116 IL36RN S100A7 SULT2B1 SERINC2 SH3RF2 JUP SPRR1B CLDN7 LCE2B SCEL
CALML5 BICDL2 DSC2 GPR87 SSH3 SPRR2F CWH43 COL17A1 SACK1H ELMO3 LCE3D PKP1 ARHGEF5 KLK10 KRT17 IVL WFDC12 KLK7 LCE6A NCCRP1 SACK1B CLDN1 SPRR2E DSC3 KLK5
SDC1 FAT2 NHSL3 ZNF750 PLA2G2F IL37 SPRR2B RP1-20N18.10 FLG2 NECTIN4 PRSS22 AHNAK2 KRT10 PRSS8 AQP3 KPRP IRF6 EPS8L2 PI3 CLDN4 EPS8L1 VDR WFDC5 SACK1G HR
PGLYRP3 SBSN DSC1 LCE1F KRTDAP CAPNS2 EVPL SPINT1 SPRR2D MISP MYO1D KRT16 SLURP1 IFFO2 ANXA8L1 LY6G6C CDC42BPG SPRR2A LGALS7 FXYD3 S100A7A LCE1A KRT1 LCE1C GRHL2

Gene set: Ichthyosis follicular
